Immunoglobulin Deficiency, Late-Onset
Homo sapiens, DisGeNET, all sources

UMLS: C2936665
Class: Disease or Syndrome

Score 0.3 or more (11):
- CD19 (CD19 molecule)
- MS4A1 (membrane spanning 4-domains A1)
- CD81 (CD81 molecule)
- CR2 (complement C3d receptor 2)
- NFKB1 (nuclear factor kappa B subunit 1)
- NFKB2 (nuclear factor kappa B subunit 2)
- IKZF1 (IKAROS family zinc finger 1)
- TNFRSF13B (TNF receptor superfamily member 13B)
- ICOS (inducible T cell costimulator)
- IL21 (interleukin 21)
- TNFRSF13C (TNF receptor superfamily member 13C)
